Set: zhx2
Organism: Homo sapiens
Source: Harmonizome dataset GeneRIF Biological Term Annotations
Set type: biological term
Association: gene-biological term associations from literature-supported statements describing functions of genes
Measurement: association by literature curation
zinc fingers and homeoboxes 2. The members of the zinc fingers and homeoboxes gene family are nuclear homodimeric transcriptional repressors that interact with the A subunit of nuclear factor-Y (NF-YA) and contain two C2H2-type zinc fingers and five homeobox DNA-binding domains. This gene encodes member 2 of this gene family. In addition to forming homodimers, this protein heterodimerizes with member 1 of the zinc fingers and homeoboxes family. [provided by RefSeq, Jul 2008] (NCBI Entrez Gene Database, 22882)

Genes (2):
- AFP (alpha fetoprotein)
- ZHX2 (zinc fingers and homeoboxes 2)
